Leuconostoc lactis: curated Gene Ontology annotations
Source: UniProt-GOA
Evidence codes: EXP inferred from experiment

beta-galactosidase activity (molecular function, GO:0004565)
- lacM (Beta-galactosidase small subunit): enables, EXP PMID:1624440
- lacL (Beta-galactosidase large subunit): enables, EXP PMID:1624440
